MAP3K4 (mitogen-activated protein kinase kinase kinase 4)
Homo sapiens, KEA3, STRING.bind library

Content: physical partners from STRING

Interacting proteins (19):
- BCKDK (branched chain keto acid dehydrogenase kinase)
- GADD45A (growth arrest and DNA damage inducible alpha)
- GADD45B (growth arrest and DNA damage inducible beta)
- GADD45G (growth arrest and DNA damage inducible gamma)
- MAP2K1 (mitogen-activated protein kinase kinase 1)
- MAP2K2 (mitogen-activated protein kinase kinase 2)
- MAP2K5 (mitogen-activated protein kinase kinase 5)
- MAP3K1 (mitogen-activated protein kinase kinase kinase 1)
- MAP3K14 (mitogen-activated protein kinase kinase kinase 14)
- MAP3K19 (mitogen-activated protein kinase kinase kinase 19)
- MAP3K2 (mitogen-activated protein kinase kinase kinase 2)
- MAP3K3 (mitogen-activated protein kinase kinase kinase 3)
- PDK1 (pyruvate dehydrogenase kinase 1)
- PDK2 (pyruvate dehydrogenase kinase 2)
- PDK3 (pyruvate dehydrogenase kinase 3)
- PDK4 (pyruvate dehydrogenase kinase 4)
- PTK2B (protein tyrosine kinase 2 beta)
- PTPN11 (protein tyrosine phosphatase non-receptor type 11)
- TRAF4 (TNF receptor associated factor 4)
